positive regulation of neurogenesis (GO:0050769)
Drosophila melanogaster, FlyEnrichr library GO Biological Process GeneRIF Predicted zscore

Set type: genes predicted for the term from their co-expression with genes already linked to it

Genes (89):
- 18w (18 wheeler)
- ab (abrupt)
- AGO1 (Argonaute-1)
- aPKC (atypical protein kinase C)
- B-H1 (BarH1)
- bowl (brother of odd with entrails limited)
- chn (charlatan)
- ci (cubitus interruptus)
- Cip4 (Cdc42-interacting protein 4)
- Cirl (Calcium-independent receptor for alpha-latrotoxin)
- comm (commissureless)
- CtBP (C-terminal Binding Protein)
- dac (dachshund)
- dally (division abnormally delayed)
- dlg1 (discs large 1)
- Dlish (Dachs ligand with SH3s)
- Dll (Distal-less)
- drl (derailed)
- ds (dachsous)
- ec (echinus)
- EcR (Ecdysone receptor)
- ed (echinoid)
- elav (embryonic lethal abnormal vision)
- elB (elbow B)
- emc (extra macrochaetae)
- Eph (Eph receptor tyrosine kinase)
- Ephrin (ephrin)
- esn (espinas)
- ewg (erect wing)
- exd (extradenticle)
- eya (eyes absent)
- eyg (eyegone)
- Fas3 (Fasciclin 3)
- fj (four-jointed)
- ft (fat)
- fw (furrowed)
- fz (frizzled)
- fz2 (frizzled 2)
- Gli (Gliotactin)
- gogo (golden goal)
- grh (grainy head)
- grn (grain)
- gukh (GUK-holder)
- hbs (hibris)
- heph (hephaestus)
- hh (hedgehog)
- hid (head involution defective)
- hth (homothorax)
- Inx2 (Innexin 2)
- Inx3 (Innexin 3)
- jing (jing)
- Lar (Leukocyte-antigen-related-like)
- mid (midline)
- mirr (mirror)
- N (Notch)
- nkd (naked cuticle)
- nmo (nemo)
- noc (no ocelli)
- Nrg (Neuroglian)
- Nrx-IV (Neurexin IV)
- numb (numb)
- ogre (optic ganglion reduced)
- pk (prickle)
- PlexB (Plexin B)
- Psi (P-element somatic inhibitor)
- RhoGAPp190 (Rho GTPase activating protein p190)
- rst (roughest)
- S (Star)
- salm (spalt major)
- sano (serrano)
- Sema1a (Semaphorin 1a)
- Sema2b (Semaphorin 2b)
- shg (shotgun)
- sinu (sinuous)
- so (sine oculis)
- stan (starry night)
- Sxl (Sex lethal)
- tara (taranis)
- TBPH (TAR DNA-binding protein-43 homolog)
- Ten-a (Tenascin accessory)
- ths (thisbe)
- Toll-6 (Toll-6)
- Toll-7 (Toll-7)
- toy (twin of eyeless)
- trn (tartan)
- uif (uninflatable)
- wg (wingless)
- wnd (wallenda)
- Wnt5 (Wnt oncogene analog 5)
